Organism: Homo sapiens
Source: miEAA, miRBase Seed family mature

microRNAs (2):
- hsa-miR-4261
- hsa-miR-147b-5p

microRNA set: GGAAACA
